microRNA set: FLCN
Species: Homo sapiens
Database: miEAA, miRTarBase mature

microRNAs (75):
- hsa-miR-103a-3p
- hsa-miR-128-3p
- hsa-miR-15a-5p
- hsa-miR-15b-5p
- hsa-miR-16-5p
- hsa-miR-1827
- hsa-miR-1910-3p
- hsa-miR-195-5p
- hsa-miR-1972
- hsa-miR-205-3p
- hsa-miR-216a-3p
- hsa-miR-219b-3p
- hsa-miR-24-3p
- hsa-miR-2467-3p
- hsa-miR-25-3p
- hsa-miR-302f
- hsa-miR-32-5p
- hsa-miR-3612
- hsa-miR-363-3p
- hsa-miR-367-3p
- hsa-miR-3681-3p
- hsa-miR-377-5p
- hsa-miR-3915
- hsa-miR-3928-3p
- hsa-miR-3942-3p
- hsa-miR-3942-5p
- hsa-miR-409-3p
- hsa-miR-424-5p
- hsa-miR-4257
- hsa-miR-4269
- hsa-miR-4284
- hsa-miR-4325
- hsa-miR-4436b-5p
- hsa-miR-455-3p
- hsa-miR-4640-5p
- hsa-miR-4645-5p
- hsa-miR-4668-5p
- hsa-miR-4673
- hsa-miR-4695-5p
- hsa-miR-4703-5p
- hsa-miR-4722-5p
- hsa-miR-4726-5p
- hsa-miR-4751
- hsa-miR-4755-3p
- hsa-miR-4768-3p
- hsa-miR-488-3p
- hsa-miR-497-5p
- hsa-miR-508-5p
- hsa-miR-548u
- hsa-miR-5582-5p
- hsa-miR-5693
- hsa-miR-6077
- hsa-miR-6086
- hsa-miR-615-3p
- hsa-miR-6499-3p
- hsa-miR-650
- hsa-miR-6511a-5p
- hsa-miR-6516-5p
- hsa-miR-653-5p
- hsa-miR-665
- hsa-miR-6715b-5p
- hsa-miR-6807-5p
- hsa-miR-6808-5p
- hsa-miR-6838-5p
- hsa-miR-6840-3p
- hsa-miR-6847-5p
- hsa-miR-6893-5p
- hsa-miR-6895-5p
- hsa-miR-7161-5p
- hsa-miR-7703
- hsa-miR-8485
- hsa-miR-92a-3p
- hsa-miR-92b-3p
- hsa-miR-940
- hsa-miR-95-5p
